nucleotide biosynthetic process
Saccharomyces cerevisiae S288C, Gene Ontology annotations

The chemical reactions and pathways resulting in the formation of nucleotides, any nucleoside that is esterified with (ortho)phosphate or an oligophosphate at any hydroxyl group on the glycose moiety; may be mono-, di- or triphosphate; this definition includes cyclic-nucleotides (nucleoside cyclic phosphates).

Identifier: GO:0009165
Synonyms: nucleotide anabolism; nucleotide biosynthesis; nucleotide formation; nucleotide synthesis
Parent terms: is a nucleotide metabolic process; is a nucleoside phosphate biosynthetic process
Child terms with annotated genes: purine nucleotide biosynthetic process (76); pyrimidine nucleotide biosynthetic process (22); cyclic nucleotide biosynthetic process (1); ribonucleotide biosynthetic process (65); 2'-deoxyribonucleotide biosynthetic process (5); diadenosine polyphosphate biosynthetic process (2); pyridine nucleotide biosynthetic process (20); nucleotide salvage (23); flavin adenine dinucleotide biosynthetic process (1)
Aspect: biological process
Evidence codes: IBA biological aspect of ancestor; IDA direct assay; IEA electronic annotation; RCA reviewed computational analysis

Genes annotated directly (3):
- POF1 (nicotinamide-nucleotide adenylyltransferase): involved in, IEA
- APA2 (bifunctional AP-4-A phosphorylase/ADP sulfurylase): involved in, IBA
- APA1 (bifunctional AP-4-A phosphorylase/ADP sulfurylase): involved in, IDA PMID:2172926; IBA

Genes annotated directly: involved in, RCA (34):
- HIS7 (imidazoleglycerol-phosphate synthase)
- HIS4 (trifunctional histidinol dehydrogenase/phosphoribosyl-AMP cyclohydrolase/phosphoribosyl-ATP diphosphatase)
- ADE17 (bifunctional phosphoribosylaminoimidazolecarboxamide formyltransferase/IMP cyclohydrolase ADE17)
- HIS2 (histidinol-phosphatase)
- IMD4 (IMP dehydrogenase IMD4)
- ADE57 (bifunctional aminoimidazole ribotide synthase/glycinamide ribotide synthase)
- ADE13 (adenylosuccinase ADE13)
- HIS3 (imidazoleglycerol-phosphate dehydratase HIS3)
- GUK1 (guanylate kinase)
- URA10 (orotate phosphoribosyltransferase URA10)
- ADK2 (adenylate kinase ADK2)
- GUA1 (GMP synthase (glutamine-hydrolyzing))
- ADE12 (adenylosuccinate synthase)
- ADE8 (phosphoribosylglycinamide formyltransferase)
- URA3 (orotidine-5'-phosphate decarboxylase)
- URA7 (CTP synthase URA7)
- IMD3 (IMP dehydrogenase IMD3)
- YNK1 (nucleoside diphosphate kinase)
- HIS6 (1-(5-phosphoribosyl)-5- ((5-phosphoribosylamino)methylideneamino)imidazole-4-carboxamide isomerase HIS6)
- URA1 (dihydroorotate dehydrogenase)
- ADK1 (adenylate kinase ADK1)
- ADE16 (bifunctional phosphoribosylaminoimidazolecarboxamide formyltransferase/IMP cyclohydrolase ADE16)
- IMD2 (IMP dehydrogenase IMD2)
- HIS5 (histidinol-phosphate transaminase)
- URA6 (bifunctional uridylate/adenylate kinase)
- ADE6 (phosphoribosylformylglycinamidine synthase)
- ADE2 (phosphoribosylaminoimidazole carboxylase ADE2)
- ADE1 (phosphoribosylaminoimidazolesuccinocarboxamide synthase)
- URA2 (bifunctional carbamoylphosphate synthetase/aspartate transcarbamylase)
- URA4 (dihydroorotase)
- ADE4 (amidophosphoribosyltransferase)
- HIS1 (ATP phosphoribosyltransferase)
- URA8 (CTP synthase URA8)
- URA5 (orotate phosphoribosyltransferase URA5)

Genes annotated directly: involved in, IEA; RCA (5):
- PRS1 (ribose phosphate diphosphokinase subunit PRS1)
- PRS2 (ribose phosphate diphosphokinase subunit PRS2)
- PRS3 (ribose phosphate diphosphokinase subunit PRS3)
- PRS4 (ribose phosphate diphosphokinase subunit PRS4)
- PRS5 (ribose phosphate diphosphokinase subunit PRS5)

Complexes and other annotated entities (2):
- Ribonucleoside-diphosphate reductase variant 2: involved in, RCA
- Ribonucleoside-diphosphate reductase variant 1: involved in, RCA

Further genes annotated to more specific terms (68):
DCD1 FAD1 GRS1 BNA2 FUR1 ATP16 CPA2 ATP6 FMN1 ATP7 DAS2 BNA6 XPT1 DUT1 CDC21 OLI1 NCA3 CPA1 NRK1 YEF1 IMD1 PNP1 CDC8 MCO10 URK1
ATP17 NMA1 ATP14 ATP1 BNA5 CYR1 NMA2 PNC1 URH1 RNR1 QNS1 ATP2 RNR4 ATP4 POS5 AMD1 FCY1 APT2 SIR2 ATP18 ATP19 UTR1 ATP15 APT1 NPT1
SNZ2 RAD53 RNR2 TIM11 ATP5 ADO1 HPT1 YAR075W ATP20 RNR3 GRS2 BNA3 CDD1 BNA1 BNA4 BNA7 ATP8 ATP3
